Phenotype: positive regulation of receptor signaling pathway via JAK-STAT
Species: Danio rerio
Database: ZFIN single-gene phenotypes, by affected structure or process
Description: Any process that activates or increases the frequency, rate or extent of the JAK-STAT signaling pathway activity.
Identifier: GO:0046427
Synonyms: up regulation of JAK-STAT cascade; up-regulation of JAK-STAT cascade; upregulation of JAK-STAT cascade
Parent terms: is a regulation of receptor signaling pathway via JAK-STAT; is a positive regulation of receptor signaling pathway via STAT
Regulates: positively regulates cell surface receptor signaling pathway via JAK-STAT
Aspect: biological process

Genes whose perturbation gives this phenotype (1):
- cisha (cytokine inducible SH2 containing protein a): (increased occurrence) WT + MO2-cisha ZDB-PUB-140520-13
